GO term: meiotic telomere clustering
Species: Bos taurus
Database: Gene Ontology annotations
Description: The cell cycle process in which the dynamic reorganization of telomeres occurs in early meiotic prophase, during which meiotic chromosome ends are gathered in a bouquet arrangement at the inner surface of the nuclear envelope proximal to the spindle pole body. This plays an important role in progression through meiosis and precedes synapsis.
Identifier: GO:0045141
Parent terms: is a telomere localization; is a chromosome organization involved in meiotic cell cycle; is a chromosome localization to nuclear envelope involved in homologous chromosome segregation
Child terms with annotated genes: meiotic telomere tethering at nuclear periphery (2)
Aspect: biological process
Evidence codes: IEA electronic annotation; ISS sequence or structural similarity

Genes annotated directly (2):
- TERB1 (telomere repeat binding bouquet formation protein 1): involved in, IEA
- TERB2 (telomere repeat binding bouquet formation protein 2): involved in, ISS
